GO term: methylation
Species: Candida tropicalis MYA-3404
Database: Gene Ontology annotations
Description: The process in which a methyl group is covalently attached to a molecule.
Identifier: GO:0032259
Parent terms: is a metabolic process
Child terms with annotated genes: macromolecule methylation (9)
Aspect: biological process
Evidence codes: IEA electronic annotation

Genes annotated directly: acts upstream of or within, IEA (9):
CTRG_00452, CTRG_02524, CTRG_02921, CTRG_03036, CTRG_03048, CTRG_04416, CTRG_05604, CTRG_05839, SPB1

Further genes annotated to more specific terms (6):
CTRG_05956, HMT1, CTRG_02976, CTRG_02977, CTRG_01720, CTRG_00379
